SPDYE16 (Homo sapiens): relations recorded in curated interaction databases

SPDYE16 interacts with APEX1 (BioGRID) [PMID 28986522]; RNF123 (BioGRID) [PMID 29676528].